histidyl-tRNA aminoacylation
Macaca mulatta, Gene Ontology annotations

The process of coupling histidine to histidyl-tRNA, catalyzed by histidyl-tRNA synthetase. The histidyl-tRNA synthetase is a class-II synthetase. The activated amino acid is transferred to the 3''-OH group of a histidine-accetping tRNA.

Identifier: GO:0006427
Parent terms: is a tRNA aminoacylation for protein translation
Aspect: biological process
Evidence codes: IEA electronic annotation

Genes annotated directly (1):
- HARS1 (histidyl-tRNA synthetase 1): involved in, IEA
